Organism: Escherichia coli K-12
Source: Gene Ontology annotations
Aspect: biological process
Evidence codes: IBA biological aspect of ancestor; IEA electronic annotation; IEP expression pattern

Genes annotated directly (4):
- fdoG (formate dehydrogenase O subunit alpha): acts upstream of or within, IEP PMID:8522521 | involved in, IEA
- fdoI (formate dehydrogenase O subunit gamma): acts upstream of or within, IEP PMID:8522521 | involved in, IEA
- nuoF (NADH:quinone oxidoreductase subunit F): involved in, IBA
- fdoH (formate dehydrogenase O subunit beta): acts upstream of or within, IEP PMID:8522521 | involved in, IEA

Genes annotated directly: involved in, IEA (8):
- nuoG (NADH:quinone oxidoreductase subunit G)
- ratA (ribosome association toxin RatA)
- fdnI (formate dehydrogenase N subunit gamma)
- fdnG (formate dehydrogenase N subunit alpha)
- fdnH (formate dehydrogenase N subunit beta)
- acnA (aconitate hydratase 1)
- fdhF (formate dehydrogenase H)
- napA (periplasmic nitrate reductase subunit NapA)

Further genes annotated to more specific terms (130):
- aceF (pyruvate dehydrogenase E2 subunit)
- aceK (isocitrate dehydrogenase kinase/phosphatase)
- acnB (AcnB)
- AllF
- appB (cytochrome bd-II subunit 2)
- appC (cytochrome bd-II subunit 1)
- aspA (aspartate ammonia-lyase)
- bisC (biotin sulfoxide reductase)
- ccp (cytochrome c peroxidase)
- cybB (superoxide oxidase)
- cydA (cytochrome bd-I subunit 1)
- cydB (cytochrome bd-I subunit 2)
- cydX (cytochrome bd-I accessory subunit CydX)
- cyoA (cytochrome bo3 subunit 2)
- cyoB (cytochrome bo3 subunit 1)
- cyoC (cytochrome bo3 subunit 3)
- cyoD (cytochrome bo3 subunit 4)
- dcuA (C4-dicarboxylate transporter DcuA)
- dcuB (anaerobic C4-dicarboxylate transporter DcuB)
- dld (quinone-dependent D-lactate dehydrogenase)
- dmsA (dimethyl sulfoxide reductase subunit A)
- dmsB (dimethyl sulfoxide reductase subunit B)
- dmsC (dimethyl sulfoxide reductase subunit C)
- eno (enolase)
- erpA (iron-sulfur cluster insertion protein ErpA)
- fbaA (fructose-bisphosphate aldolase class II)
- fnr (DNA-binding transcriptional dual regulator FNR)
- frdA (fumarate reductase flavoprotein subunit)
- frdB (fumarate reductase)
- frdC (fumarate reductase membrane protein FrdC)
- frdD (fumarate reductase membrane protein FrdD)
- fumA (fumarase A)
- fumB (fumarase B)
- fumC (fumarase C)
- gapA (glyceraldehyde-3-phosphate dehydrogenase A)
- glk (glucokinase)
- glpA (anaerobic glycerol-3-phosphate dehydrogenase subunit A)
- glpB (anaerobic glycerol-3-phosphate dehydrogenase subunit B)
- glpC (anaerobic glycerol-3-phosphate dehydrogenase subunit C)
- glpD (aerobic glycerol 3-phosphate dehydrogenase)
- gltA (citrate synthase)
- gpmA (2,3-bisphosphoglycerate-dependent phosphoglycerate mutase)
- gpmM (2,3-bisphosphoglycerate-independent phosphoglycerate mutase)
- hyaA (hydrogenase 1 small subunit)
- hyaB (hydrogenase 1 large subunit)
- hyaC (hydrogenase 1 cytochrome b subunit)
- hybA (hydrogenase 2)
- hybB (hydrogenase 2 membrane subunit)
- hybO (hydrogenase 2 small subunit)
- hycB (hydrogenase 3)
- hycC (hydrogenase 3 membrane subunit HycC)
- hycD (hydrogenase 3 membrane subunit HycD)
- hycE (hydrogenase 3 large subunit)
- hycF (hydrogenase 3)
- hycG (hydrogenase 3)
- hyfB (hydrogenase 4 component B)
- hyfC (hydrogenase 4 component C)
- hyfD (hydrogenase 4 component D)
- hyfE (hydrogenase 4 component E)
- hyfF (hydrogenase 4 component F)
- hyfG (hydrogenase 4 catalytic subunit HyfG)
- hyfH (hydrogenase 4 component H)
- hyfI (hydrogenase 4 catalytic subunit HyfI)
- icd (isocitrate dehydrogenase)
- lldD (L-lactate dehydrogenase)
- lpd (lipoamide dehydrogenase)
- mdh (malate dehydrogenase)
- mqo (malate:quinone oxidoreductase)
- napB (periplasmic nitrate reductase cytochrome c550 protein)
- napC (periplasmic nitrate reductase cytochrome c protein)
- narG (nitrate reductase A subunit alpha)
- narH (nitrate reductase A subunit beta)
- narI (nitrate reductase A subunit gamma)
- narV (nitrate reductase Z subunit gamma)
- narY (nitrate reductase Z subunit beta)
- narZ (nitrate reductase Z subunit alpha)
- ndh (NADH:quinone oxidoreductase II)
- nrfA (cytochrome c552 nitrite reductase)
- nrfB (periplasmic nitrite reductase penta-heme c-type cytochrome)
- nrfC (putative menaquinol-cytochrome c reductase 4Fe-4S subunit)
- nrfD (putative menaquinol-cytochrome c reductase subunit NrfD)
- nuoA (NADH:quinone oxidoreductase subunit A)
- nuoB (NADH:quinone oxidoreductase subunit B)
- nuoC (NADH:quinone oxidoreductase subunit CD)
- nuoE (NADH:quinone oxidoreductase subunit E)
- nuoH (NADH:quinone oxidoreductase subunit H)
- nuoI (NADH:quinone oxidoreductase subunit I)
- nuoJ (NADH:quinone oxidoreductase subunit J)
- nuoK (NADH:quinone oxidoreductase subunit K)
- nuoL (NADH:quinone oxidoreductase subunit L)
- nuoM (NADH:quinone oxidoreductase subunit M)
- nuoN (NADH:quinone oxidoreductase subunit N)
- pfkA (6-phosphofructokinase 1)
- pfkB (6-phosphofructokinase 2)
- pgi (glucose-6-phosphate isomerase)
- pgk (phosphoglycerate kinase)
- ppc (phosphoenolpyruvate carboxylase)
- prpC (2-methylcitrate synthase)
- prpD (2-methylcitrate dehydratase)
- pykA (pyruvate kinase 2)
- pykF (pyruvate kinase 1)
- sad (succinate semialdehyde dehydrogenase (NAD(P)(+)) Sad)
- sdhA (succinate:quinone oxidoreductase, FAD binding protein)
- sdhB (succinate:quinone oxidoreductase,)
- sdhC (succinate:quinone oxidoreductase, membrane protein SdhC)
- sdhD (succinate:quinone oxidoreductase, membrane protein SdhD)
- sucA (subunit of E1(0) component of 2-oxoglutarate dehydrogenase)
- sucB (2-oxoglutarate dehydrogenase E2 subunit)
- sucC (succinyl-CoA synthetase subunit beta)
- sucD (succinyl-CoA synthetase subunit alpha)
- torA (trimethylamine N-oxide reductase 1)
- torC (cytochrome c menaquinol dehydrogenase TorC)
- torS (sensor histidine kinase TorS)
- torT (periplasmic trimethylamine-N-oxide binding protein)
- torY (cytochrome c quinol dehydrogenase TorY)
- torZ (trimethylamine N-oxide reductase 2)
- tpiA (triose-phosphate isomerase)
- ttdA (L(+)-tartrate dehydratase subunit alpha)
- ubiE (bifunctional 2-octaprenyl-6-methoxy-1,4-benzoquinol methylase and demethylmenaquinone methyltransferase)
- yahF (putative acyl-CoA synthetase YahF)
- ybhJ (putative hydratase YbhJ)
- yceJ (putative cytochrome b561 YceJ)
- ydhU (putative cytochrome YdhU)
- yjjI (DUF3029 domain-containing protein YjjI)
- ynfE (putative selenate reductase YnfE)
- ynfF (putative selenate reductase YnfF)
- ynfG (putative oxidoreductase YnfG)
- ynfH (putative menaquinol dehydrogenase)
- yodB (putative cytochrome b561 YodB)
- ytjC (putative phosphatase)

GO term: cellular respiration
The enzymatic release of energy from inorganic and organic compounds (especially carbohydrates and fats) which either requires oxygen (aerobic respiration) or does not (anaerobic respiration).
Identifier: GO:0045333
Synonyms: oxidative metabolic process; oxidative metabolism
Parent terms: is a energy derivation by oxidation of organic compounds
Child terms with annotated genes: aerobic respiration (75); anaerobic respiration (72); respiratory electron transport chain (81)
